Organism: Homo sapiens
Source: Harmonizome dataset GO Biological Process Annotations
Set type: biological process
Association: gene-biological process associations from curated gene annotations
Measurement: association by literature curation

Genes (10):
- EGR3 (early growth response 3)
- LCK (LCK proto-oncogene, Src family tyrosine kinase)
- LILRB1 (leukocyte immunoglobulin like receptor B1)
- NCKAP1L (NCK associated protein 1 like)
- NOD2 (nucleotide binding oligomerization domain containing 2)
- RORC (RAR related orphan receptor C)
- SOX13 (SRY-box transcription factor 13)
- STAT5A (signal transducer and activator of transcription 5A)
- STAT5B (signal transducer and activator of transcription 5B)
- SYK (spleen associated tyrosine kinase)

Gene set: regulation of gamma-delta t cell activation
Any process that modulates the frequency, rate or extent of gamma-delta T cell activation. (Gene Ontology, GO_0046643)
Link: http://amigo.geneontology.org/amigo/term/GO:0046643
